Gene set: PMC7893038-41598 2021 83450 MOESM3 ESM.xlsx-DBP Baseline EA-GENE DBP
Species: Homo sapiens
Database: Enrichr library Rummagene transcription factors
Study: PMC7893038
Set type: gene sets mined from supplementary tables of open-access papers
Resource: https://rummagene.com/

Genes (16):
HEMK2, FN1, CEP164, MYO1E, NEURL3, CDKN1A, UMODL1, COLEC11, AMH, AIG1, ULK4, THSD4, MICAL3, FAM174B, PLXDC2, LDAH
